Sifrim-Hitz-Weiss syndrome
Xenopus laevis, Alliance of Genome Resources disease annotations

An autosomal dominant intellectual developmental disorder that is characterized by developmental delay, speech delay, usually mild-to-moderate intellectual disability, and variable congenital anomalies in other systems and that has material basis in heterozygous mutation in the CHD4 gene on chromosome 12p13.31.

Identifier: DOID:0070529
Synonyms: CHD4 neurodevelopmental disorder; CHD4-related neurodevelopmental disorder; CHD4-related neurodevelopmental syndrome; SIFRIM-HITZ-WEISS MULTIPLE CONGENITAL ANOMALIES-MENTAL RETARDATION SYNDROME; SIHIWES
Parent terms: is a autosomal dominant intellectual developmental disorder; is a syndrome; is a Multiple Abnormalities
Evidence codes: IEA electronic annotation

Associated genes (2):
- chd4.S (chromodomain helicase DNA binding protein 4 S homeolog): implicated via orthology, IEA based on CHD4 (Hsa)
- chd4.L (chromodomain helicase DNA binding protein 4 L homeolog): implicated via orthology, IEA based on CHD4 (Hsa)
